Disease: Bladder Paraganglioma
Species: Homo sapiens
Database: DisGeNET, all sources
UMLS: C1332562
Class: Neoplastic Process

Score below 0.1, mostly text-mined (8):
CHGA, MLANA, FOLH1, NCAM1, S100A1, S100B, SST, SYP
